Organism: Candidozyma auris
Source: Gene Ontology annotations
Aspect: molecular function
Evidence codes: IEA electronic annotation

Genes annotated directly: enables, IEA (17):
B9J08_001377, B9J08_005362, B9J08_002367, B9J08_005312, CJI97_000206, B9J08_000698, CJI97_001912, CJI97_003406, CJI97_005396, CJI97_000700, B9J08_003927, CJI97_000699, B9J08_002081, B9J08_000203, B9J08_000699, B9J08_003331, B9J08_000554

Further genes annotated to more specific terms (1):
CJI97_005183

GO term: rRNA binding
Binding to a ribosomal RNA.
Identifier: GO:0019843
Parent terms: is a RNA binding
Child terms with annotated genes: 5S rRNA binding (1)
